Organism: Xenopus laevis
Source: Alliance of Genome Resources disease annotations
Evidence codes: IEA electronic annotation

Associated genes (1):
- prpf8.S (pre-mRNA processing factor 8 S homeolog): implicated via orthology, IEA based on PRPF8 (Hsa)

Disease: retinitis pigmentosa 13
A retinitis pigmentosa that has material basis in mutations in the PRPF8 gene on chromosome 17p13.3.
Identifier: DOID:0110403
Synonyms: PRPF8-RELATED CONDITION; PRPF8-RELATED DISORDER; RP13
Parent terms: is a autosomal dominant disease; is a retinitis pigmentosa
